# mucolipidosis

Organism: Xenopus tropicalis
Source: Alliance of Genome Resources disease annotations
Evidence codes: IEA electronic annotation

A lipid storage disease that is characterized by increased storage of carbohydrates and lipids.

Associated genes (3):
- gnptab (N-acetylglucosamine-1-phosphate transferase subunits alpha and beta): implicated via orthology, IEA based on gnptab (Dre)
- lyset (lysosomal enzyme trafficking factor): implicated via orthology, IEA based on lyset (Dre)
- neu1 (neuraminidase 1 (lysosomal sialidase)): implicated via orthology, IEA based on NEU1 (Hsa)

Further genes annotated to more specific terms (8):
- cdc42 (cell division cycle 42)
- gnptg (N-acetylglucosamine-1-phosphate transferase subunit gamma)
- mcoln1 (mucolipin TRP cation channel 1)
- mcoln2 (mucolipin TRP cation channel 2)
- mcoln3 (mucolipin TRP cation channel 3)
- myo5a (myosin VA)
- myo5b (myosin VB)
- myo5c (myosin VC)

Identifier: DOID:0080488
Synonyms: mucolipidoses
Parent terms: is a lipid storage disease
Child terms with annotated genes: mucolipidosis II alpha/beta (1); mucolipidosis III alpha/beta (1); mucolipidosis type IV (3); mucolipidosis III gamma (1); glycoproteinosis (10)
